Organism: Drosophila melanogaster
Source: Gene Ontology annotations
Aspect: biological process
Evidence codes: IEA electronic annotation

Genes annotated directly (1):
- Ass (Argininosuccinate synthase): involved in, IEA

Further genes annotated to more specific terms (39):
Adi1, P5cr, Gad1, Trhn, aay, Cth, CG1640, Argl, Bhmt, Gs1, CG10184, Agxt, CG10621, Shmt, Got1, CRMP, Sps2, pyd3, b, Got2, CG7560, GLS, AsnS, CG6287, CG9674,
CG11899, Oat, Cbs, P5cr-2, Gs2, P5CDh1, Tdh, slgA, Hn, Gcat, P5CS, CG14882, Srr, su(r)

GO term: amino acid biosynthetic process
The chemical reactions and pathways resulting in the formation of amino acids, organic acids containing one or more amino substituents.
Identifier: GO:0008652
Synonyms: amino acid anabolism; amino acid biosynthesis; amino acid formation; amino acid synthesis; cellular amino acid biosynthetic process
Parent terms: is a amino acid metabolic process; is a biosynthetic process
Child terms with annotated genes: alanine biosynthetic process (1); aspartate family amino acid biosynthetic process (8); serine family amino acid biosynthetic process (10); pyruvate family amino acid biosynthetic process (1); glutamate family amino acid biosynthetic process (14); GABA biosynthetic process (1); L-selenocysteine biosynthetic process (1); beta-alanine biosynthetic process (4); amino acid salvage (1); D-serine biosynthetic process (1); erythrose 4-phosphate/phosphoenolpyruvate family amino acid biosynthetic process (2)
